microRNA set: NUMA1
Species: Homo sapiens
Database: miEAA, miRTarBase mature

microRNAs (16):
hsa-miR-6816-3p, hsa-miR-7113-5p, hsa-miR-7112-3p, hsa-miR-1972, hsa-miR-675-5p, hsa-miR-6753-5p, hsa-miR-211-3p, hsa-miR-6721-5p, hsa-miR-4767, hsa-miR-1208, hsa-miR-4466, hsa-miR-1911-3p, hsa-miR-335-5p, hsa-miR-7112-5p, hsa-miR-6760-3p, hsa-miR-1252-5p
